microRNA set: UDP-N-acetylglucosamine metabolic process
Species: Homo sapiens
Database: miEAA, miRPathDB GO Biological process mature

microRNAs (2):
- hsa-miR-7844-5p
- hsa-miR-6782-3p
